Organism: Homo sapiens
Source: Probes & Drugs

Targets (7):
- ADRA1A (adrenoceptor alpha 1A): biochemical pActivity 4.93
- ALDH1A1 (aldehyde dehydrogenase 1 family member A1): biochemical pActivity 4.4
- HPGD (15-hydroxyprostaglandin dehydrogenase): biochemical pActivity 4.65
- HSD17B10 (hydroxysteroid 17-beta dehydrogenase 10): biochemical pActivity 4.4
- KDM4E (lysine demethylase 4E): biochemical pActivity 4.53
- RPL7 (ribosomal protein L7): inhibitor; drug target
- RXFP1 (relaxin family peptide receptor 1): biochemical pActivity 4.75

Compound: FAMCICLOVIR
